# Olfactory Neuroblastoma

Organism: Homo sapiens
Source: Enrichr library DisGeNET
Set type: genes associated with a disease
Resource: https://www.disgenet.org

Genes (12):
ASCL1, BCL2, BDNF, CD99, CDKN1A, EPOR, EWSR1, HSPA5, IGF1, NTRK1, NTRK2, TP53
